Organism: Canis lupus familiaris
Source: Gene Ontology annotations
Aspect: biological process
Evidence codes: IEA electronic annotation

Genes annotated directly (3):
- GPLD1 (glycosylphosphatidylinositol specific phospholipase D1): involved in, IEA
- KBTBD2 (kelch repeat and BTB domain containing 2): involved in, IEA
- BGLAP (bone gamma-carboxyglutamate protein): involved in, IEA

Further genes annotated to more specific terms (30):
GRB14, APPL2, SORL1, PTPN1, NCK1, CTSD, GSK3A, GRB10, INS, PIP4K2A, PTPRE, PIP4K2B, IGF2, ECHDC3, PRKCD, FBXW8, ZBTB7B, NR1H4, TRIB3, MSTN, ERFE, BLVRB, IRS1, PID1, RPS6KB1,
CUL7, TSC2, C1QTNF12, PRKCZ, INPP5K

GO term: regulation of cellular response to insulin stimulus
Any process that modulates the frequency, rate or extent of cellular response to insulin stimulus.
Identifier: GO:1900076
Parent terms: is a regulation of response to stimulus; is a regulation of cellular process
Regulates: regulates cellular response to insulin stimulus
Child terms with annotated genes: negative regulation of cellular response to insulin stimulus (19); positive regulation of cellular response to insulin stimulus (11)
